Organism: Rattus norvegicus
Source: Gene Ontology annotations
Aspect: molecular function
Evidence codes: IBA biological aspect of ancestor; IEA electronic annotation; IGI genetic interaction; IPI physical interaction; ISO sequence orthology; ISS sequence or structural similarity; NAS non-traceable author statement; TAS traceable author statement

Genes annotated directly (20):
- Fgf1: enables, ISS; IBA; ISO
- Fgf10: enables, TAS PMID:12565793; ISS; IEA; ISO
- Fgf16: enables, IGI with Fgfr4 PMID:10766846; IBA
- Fgf18: enables, NAS PMID:9660775
- Fgf19: enables, IEA; IBA; ISO
- Fgf2: enables, IPI with UniProtKB:P21803 PMID:10766846; IPI with Fgfr4 PMID:10766846; IBA; IEA; 1 more
- Fgf20: enables, IGI with UniProtKB:O35758 PMID:12704805; IBA
- Fgf23: enables, TAS PMID:15531762; ISO
- Fgf3: enables, IBA
- Fgf4: enables, IBA
- Fgf5: enables, IBA; ISO
- Fgf9: enables, IPI with Fgfr3 PMID:15231666; IBA
- Flrt1 (fibronectin leucine rich transmembrane protein 1): enables, ISO
- Flrt2 (fibronectin leucine rich transmembrane protein 2): enables, ISO
- Flrt3 (fibronectin leucine rich transmembrane protein 3): enables, IEA; ISO
- Frs2: enables, IEA; ISO
- Frs3: enables, IBA; ISO
- Kl (Klotho): enables, IBA; IEA; ISO
- Klb (klotho beta): enables, IEA; ISO
- Ncam1 (neural cell adhesion molecule 1): enables, TAS PMID:15865439

Shown not to apply (2):
- Fgf12: enables, ISO
- Fgf14: enables, ISO

Further genes annotated to more specific terms (4):
Fgf17, Fgf7, Fgf8, Nrxn1

GO term: fibroblast growth factor receptor binding
Binding to a fibroblast growth factor receptor (FGFR).
Identifier: GO:0005104
Synonyms: FGF receptor binding; FGFR binding
Parent terms: is a growth factor receptor binding
Child terms with annotated genes: type 1 fibroblast growth factor receptor binding (5); type 2 fibroblast growth factor receptor binding (5)
